microRNA set: HMGA1
Species: Homo sapiens
Database: miEAA, NPInter mature

microRNAs (65):
- hsa-miR-106b-3p
- hsa-miR-519d-3p
- hsa-miR-378a-3p
- hsa-miR-520a-3p
- hsa-miR-4500
- hsa-miR-758-3p
- hsa-miR-146a-3p
- hsa-miR-382-5p
- hsa-miR-760
- hsa-miR-422a
- hsa-miR-142-3p
- hsa-miR-20b-3p
- hsa-miR-1321
- hsa-miR-7-2-3p
- hsa-miR-1909-3p
- hsa-miR-503-3p
- hsa-miR-3190-5p
- hsa-miR-103a-2-5p
- hsa-miR-1287-5p
- hsa-miR-378b
- hsa-miR-106a-3p
- hsa-miR-744-3p
- hsa-miR-1252-5p
- hsa-miR-98-5p
- hsa-miR-198
- hsa-miR-4257
- hsa-miR-3189-3p
- hsa-miR-7-1-3p
- hsa-miR-6884-5p
- hsa-miR-486-3p
- hsa-miR-196a-3p
- hsa-miR-424-5p
- hsa-miR-195-3p
- hsa-miR-196b-3p
- hsa-miR-378c
- hsa-miR-3125
- hsa-miR-324-3p
- hsa-miR-3148
- hsa-miR-331-3p
- hsa-miR-525-3p
- hsa-miR-31-5p
- hsa-miR-762
- hsa-miR-542-3p
- hsa-miR-526b-3p
- hsa-miR-138-2-3p
- hsa-miR-16-1-3p
- hsa-miR-495-3p
- hsa-miR-1207-3p
- hsa-miR-93-3p
- hsa-miR-3065-3p
- hsa-miR-3118
- hsa-miR-877-3p
- hsa-miR-942-5p
- hsa-miR-146b-5p
- hsa-miR-141-3p
- hsa-miR-497-3p
- hsa-miR-765
- hsa-miR-135b-5p
- hsa-miR-513c-5p
- hsa-miR-920
- hsa-miR-4458
- hsa-miR-129-2-3p
- hsa-miR-217-5p
- hsa-miR-129-5p
- hsa-miR-15b-5p
